Organism: Mus musculus
Source: Enrichr library Allen Brain Atlas
Set type: genes expressed above or below the brain average in a brain structure
Resource: http://www.brain-map.org/

Up-regulated or higher (301):
Mrpl41, Myocd, Tafa4, Slc13a2, Gbgt1, Slc35d1, Kcnk9, Aspm, Ppp1r3d, Myot, Crabp1, Adamts13, Apold1, Pgap1, Pfn4, Ccl5, Selplg, Tfap2e, Aanat, Slc67a2, Asb15, Ddr2, Itgb1bp2, Map2k2, Enpp4,
C3ORF20, Helt, Taar6, Tmc1, Arhgef16, Clec4a2, Mrgprd, Slc45a2, Gng4, Rdh12, Ap1m2, Pik3c2a, Ifngr2, Atxn7l3b, Kcng2, Golga4, Gstm1, Hat1, Tff3, Ca1, Sox17, Sit1, Uxt, Ttll6, Alpk1,
Bace2, Txndc17, Wif1, LTO1, Tnfaip2, Efhc2, Adck5, Hes1, Hmcn1, Grk5, Astl, Casp4, OR8H1, Psma8, Ppwd1, Arrdc5, Nhlh1, Ppara, Dusp2, Dnajb9, LOC730159, Prf1, C9ORF43, Igf1, Rorc,
Ptprh, KIAA0040, Lyzl1, Parvb, OR7C1, Tpo, Plin3, Endog, Ambp, Slc44a5, Tceanc, Fam47c, Cngb3, Or52b2, Or4k1, Gabrr1, Agbl3, Bach1, Nr0b2, Pcdhgb1, Myom1, Il1rl2, Clec7a, Hhatl, Ripk4,
Elf3, Cyth2, Cdh16, Mctp1, Fam180a, HIST2H3A, Csn3, Fzd10, Mycbp, Znhit2, Pcdha12, Kiss1, TMEM110-MUSTN1, Or1q1, Prr15l, Gadd45g, Clec1b, Ppp1r35, Cox15, Dcstamp, Gzma, Hoxb4, Sall1, Otx1, Cd274,
Dedd, Ly9, Actl6a, Ptpn1, Itgb6, Hephl1, Afm, S100a4, Lrrc15, Cd19, Ralgps1, Nubpl, Skp2, Mamstr, Akap7, Inhbc, Rab44, Lgr6, Angptl4, Ptprt, Ftmt, C5ORF45, Zmynd15, Pkp4, Serpinb13,
Paox, Ppfibp1, Cpsf4l, Tfpi2, STRA13, Polr1h, Nemp2, Gal3st2, Btnl2, Crb1, Slc22a2, Fscn2, Ceacam20, C9ORF116, Mapk12, Snapc2, Mfap5, Ctnna3, Mmp21, Lipt1, Dut, Slc25a21, Pla2g4c, Neil2, Esr2,
Slc40a1, Usp42, Ltbp1, Plb1, Wnt5b, Slc13a1, Fgf4, Aldob, C2ORF50, Rasl12, Ncapg2, Kif18b, Vgll1, Vac14, Pnpla5, Tmem181a, Zfp786, Ppp3r2, Col4a3, Sh2d6, Fer1l5, CHST6, Gjb4, Arhgap42, Gdpd4,
Nbr1, Marchf11, Gkn1, Sfrp4, Cd180, Serpina5, Igbp1, Sema4d, Guf1, Chmp6, Igsf1, Abcb11, Kdelr2, Or2t6, Il36a, Fcer1g, Slc22a14, Cpa6, Pias3, Il5, Efna4, Slc38a5, Emp1, Fut7, Ppp6c,
Plch1, Gprc5a, Tekt3, Osbpl11, Pstpip1, Tent4b, Dnajc19, Pus3, Clhc1, Lrrc25, Aqp8, Foxi3, Has2, OR1I1, Exd1, Crip1, S100g, Nlrc4, Gdpd3, Eri1, Iqch, Dpp4, Serpina12, Gata1, Entpd8,
Gbp2, Figla, Bbs1, Gabpa, Cst6, Tmprss15, Ninj2, Gdf15, Baiap2l2, Nmur2, Pm20d2, R3hdml, Bst1, Npc1l1, Nsun3, Spata22, Tmem245, Tatdn3, Tgds, Bcl2a1a, Dhrs9, Kank3, Tdrd6, ZNF595, Mnx1,
Nup210l, Krt17, Neurog2, Gk2, Aldh3a1, Upf3b, Kank1, Slc12a1, Gpr65, Serpina11, Slc10a7, Gabrr2, Slc7a7, Pglyrp3, C1d, Sun3, Ccnyl1, Wdr25, Rnf183, Ankrd17, Kcnh6, Slco4c1, Lilrb4a, Xirp1, Rapsn,
Or10a2

Down-regulated or lower (300):
Rdx, Csrp3, Ccdc137, Ggh, Prox2, Fkbp7, Ccr7, C15ORF48, Iqcg, Taf1c, Magee2, Rcbtb1, Epha8, Oasl2, Ecel1, Dscam, Orc3, Rere, Slc16a1, C2cd3, Nit2, Plcb2, Rad1, Cdh22, Dtx3l,
St8sia6, Tmem154, Frmd4b, Mad2l2, Anxa10, Rhoj, Tgm5, Sgo1, Gemin7, Nr1i3, Foxo4, Arhgef40, Arl6ip4, Mrpl54, Rgs16, Hcn2, Scx, Ppp1r14d, Clgn, Pno1, Dnajc12, Cdyl, Jund, Chst3, Htra2,
Als2cl, Commd2, Tmprss4, Atg2a, Spata4, Banf2, Guca1a, Fbln5, Vsig8, Spink5, Plekha8, Sdsl, Msl1, Aldh18a1, Myl2, Tk1, Cxcr6, Olfm4, Lrguk, Lsm6, Plcb4, Klb, Spn, Lypd6b, Ogg1,
C1ORF177, Dach1, Mab21l1, Slc17a3, Ube2q1, Ankrd33, Tc2n, Mis18bp1, Rbms3, Tgif1, Ucp3, Ube2i, Zcwpw2, Exosc4, Golim4, Tnrc6a, Rnf170, Mrgprx2, Elovl2, Paqr7, Zfp711, Fnta, Adipor2, St6galnac1, Tmem208,
Sftpd, Cd209a, Htr4, Rnd2, Trim72, Adap2, Greb1, Stat5a, Yipf2, Ttc21a, Sncg, C16ORF70, Plk1, Alkbh2, Ache, Snip1, Map3k6, Ei24, Aen, Evpl, Pard6a, Itprid1, Plekhb1, Sytl1, Impg1,
Dcun1d1, Nxt2, Nxn, Cd55, Cfap57, C15ORF61, Gck, Zfp512, Gca, Kif6, Gnrhr, Utp11, Tie1, Iqub, Washc4, Arrdc1, Nek11, Crygs, Lrrcc1, Hes3, Mylk3, Il12b, Ikzf2, Prss36, Septin6,
Angpt4, Mrm1, Plekha4, Cpa2, Gsto2, Slc3a1, Ankrd24, Il33, Mex3a, Prodh2, Oca2, Fnbp1, Ttll7, Gpld1, Mrps24, Cad, Atp2a3, Fam149a, Atp7a, Afp, Fgfr3, Sparc, Ak8, Tnni1, Zfp326,
Pgp, Prr15, Pkhd1, Dnai1, Guca2a, Nudt12, Foxd2, Sstr5, Sh2d3c, Oprk1, Elovl1, Ndufv3, C1ORF194, Fam167b, Bend6, G6pc3, Dnm3, Pgm3, Adgrg3, Slco4a1, LOC100652824, Edn3, Cbln1, Pou2af1, Xkr6,
Btd, Etfrf1, Aspa, Itpkb, Hmg20b, Aspg, Trim28, Itgb4, Clcn5, Mcc, Pmvk, Slc7a10, Tnni2, Mrgprf, Rabl2, Fzd9, Zfp92, OR1S1, Rcan3, Fam20a, Ltbp3, Ampd2, Fcgbp, Tspan17, Kif9,
MGC50722, Ephb2, Hes6, Crebl2, Stard10, Trim7, Chrac1, Il12rb1, Ddx51, Grk1, Agtr2, Bet1l, Cenpl, Baz2b, Akap12, Wfdc9, Bcl2l14, Arhgap9, Dppa5a, Nck1, Zfand1, Slc4a2, Gosr1, Sh3bgrl, Phf10,
C17ORF50, Rida, Il6st, Ptprcap, Dele1, Pmel, Pms1, Alx1, Nudt17, Mob2, Emb, Esrp2, C1qtnf12, Cdkn2d, Nox4, Clcnka, Pirb, C7ORF55, Trpv6, Nr1h3, Hmx3, Cela2a, Tmed1, Lysmd2, P4ha3,
Slitrk6, C7ORF49, Dnaaf4, Aifm2, Cep350, Pgf, Styk1, Timp4, Cd40, Nup37, Kcna2, Pnpla7, Il7r, Tat, Cog8, Pigz, Tmem177, Atoh8, Cd69, Slc25a33, Ifng, Znhit6, Nkapl, Cldn14, Espnl

Set: Taenia tecta, dorsal part, layer 1
